Organism: Homo sapiens
Source: Enrichr library Rummagene signatures
Set type: gene sets mined from supplementary tables of open-access papers
Resource: https://rummagene.com/

Labelled down (504):
ARID3B, PHF1, SPTLC3, KLB, MAGEA12, SERPINA5, SKIC2, SULT1A3, ST8SIA1, CASTOR1, FBLN7, NKX2-8, CEACAM5, MAGEA10, ATP2C2, PSAPL1, FASN, NUPR1, DENND2D, PDZK1P1, ZNF506, KIF1A, GPR137C, PKD1L2, MYO7B,
LRRC37A3, PSG3, MUC3B, NIBAN1, TINAG, HAP1, TUFT1, MYPN, KCNB1, MMP2, ABCG2, CDH7, MAGEA3, SULT1A2, FLNC, SRGAP3, ANXA8L1, KRT4, EPHA5, ADRB1, SNCG, CSF2RA, ARHGAP31, USP9Y, ABAT,
MPZL3, PLPP7, AMN, RIC3, JMJD7-PLA2G4B, STARD4, C2CD4C, RNF112, G0S2, CEACAM7, APOD, NPHS1, RAB26, ANXA8, SLC7A7, SUSD2, ST6GALNAC1, SOX9, SYNGR4, OLFML2B, TUBAL3, BIN2, SLC52A1, EFHD1, KSR2,
MAGEA11, TDRD5, QPRT, LPCAT2, GPRC5B, PRDX2, ICAM1, PHOSPHO1, DCAF12L2, OXTR, DCAF12L1, CCDC92B, SSPN, CRYBG2, CYP2F2P, SULT1A1, DLL4, PDE1A, PLXNA4, TENT5B, SMAGP, DSCAML1, NTN1, VEPH1, MYOCD,
PLA2R1, ZSCAN18, SALL4, PTPRN2, ZNF679, ZNF284, KRABD5, HDAC9, TBXA2R, PRSS35, KIAA1549L, FAM209B, AFAP1L2, SPARC, CEACAM6, IFIT1B, SORBS2, GATA3, SNED1, LIMS2, PSG6, MATN3, CCL26, WNT9A, CGNL1,
UPK1B, EIF1AX, ZNF429, TMEM130, LDLRAD4, TIMP3, ARHGEF6, TF, PDGFB, SLC9A2, ITGA10, PSG7, HYAL4, FAM117A, CALHM2, RTN4RL1, ITGBL1, PCDH17, CYP1B1, TRPM2, AKAP17A, TJP2, HCAR1, DIO2, ITGAL,
NTN3, ZNF420, SIX2, OVGP1, COL4A4, SCARA5, COL22A1, CPN1, LAYN, GPRC5A, ZNF585B, COL12A1, TMEM178B, GNA15, GFAP, NTS, KCNK15, KCNG1, C5, ACVRL1, ESAM, MST1, PIANP, KDM5D, HHIPL1,
PLCXD1, B4GALNT2, ZNF585A, CD302, RPS4X, PCDHGB5, RASGRP3, CLIC3, SECTM1, NPTX1, GPR35, PEAR1, BNC1, CEACAM1, PRR29, KCTD14, CHAC1, SGSM3, NOX1, SAMD9L, PLA2G4B, SDR42E1, IGF2, CRACDL, SLC26A6,
RASGEF1A, NEURL3, GABRA3, HOXC13, FAM209A, HRH2, CPA4, FAM43B, COL26A1, FRMD4A, KIRREL2, VAMP1, PLBD1, SLCO4C1, RSRP1, SEPTIN5, ZNF732, TMEM59L, GALNT16, MAGEA2B, KIF17, CDH19, HACD4, FHL1, STON1,
LRRC37A, RHOD, BANP, CXCR4, ANK1, NYAP1, FOXN4, SORCS2, SERPINI1, PDZK1IP1, CDHR1, MSLN, MGAM, LPAR5, FBLN2, ADGRE1, SH2D5, PCSK9, CDH5, PSG4, PAQR7, HOXD4, MB, LMOD1, TINCR,
MAGEA4, VIL1, CES1P1, NID2, VTN, ZNF221, LIPG, TNFRSF10D, GFRA1, OSCAR, CCN2, EDN3, MAGEA2, FAAH, FOXG1, ABCA4, IFIT1, KHDC4, PRKCB, KCTD16, DHRSX, ITGA11, SLC6A12, UPK3B, PSG8,
CACNG7, SYT11, OLFML2A, VAMP8, CYP26A1, SLFNL1, CCN4, EPB41L3, LRRC37A2, LYL1, JUP, SESN3, DYSF, XDH, CNGB1, ZNF878, BMP7, CRACR2A, HOXB4, ADAMTSL3, CAPN8, ADIPOR2, SLC46A3, ZNF117, CES1,
FRMPD4, JPH2, PCDHGA5, BICDL1, CAVIN3, MAGEA9, ZNF708, DDX3Y, SCEL, RNF144B, FRRS1L, GDPD5, ITPKB, PLA2G4C, NOS1, C5AR2, SLC16A14, DLGAP1, ZNF486, SULT1A4, SCN3B, MAGEA9B, SEMA4G, CRACR2B, MAGEA1,
TMEM150B, ARHGAP27, ZNF490, SYNGR3, COL5A2, CHKB, PARP10, CDH10, MAMDC4, NHERF4, EXOC3L2, UNC13D, VSIG1, TNFRSF10C, RAB17, EOMES, ZNF790, HOXB2, SLC34A3, PLAC8, GSTM2, MAP6, SOX21, GJB3, CSF1,
DTX1, ADAMTS12, SLC52A3, P2RY2, PDZK1, ADPRH, PDZD4, ZNF728, CD40, ZFP3, IL33R, LOXL4, ITM2A, LIPH, ARHGDIB, CAVIN2, ZFHX2, SPOCK1, ZFP82, RET, ZNF879, TAGLN, IL34, GRHL3, FAM167B,
SCD, LCN12, TMEM171, ITGB3, SCNN1B, TRIM50, XKRX, HOXC11, MPP1, NAPEPLD, SERPINF1, ZFP14, TINAGL1, RIMS4, PTH1R, HYAL1, CDKL5, CSDC2, PAPLN, ARHGEF5, GLI1, ZNF880, IL18R1, LRRC37B, PARM1,
RIPPLY3, ZNF716, ANO9, PSG9, FAM78A, BCAS1, DLGAP3, TSPYL2, LRRC71, ANGPTL4, MST1L, EFEMP1, RBMS3, COL3A1, GSPT2, NLGN4X, ZNF735, PRRX2, HTRA3, AKAP17BP, ZNF718, MAGEA8, KLF8, RHBDL2, SLC5A5,
LYNX1, SSC5D, COLGALT2, RNASE1, OXCT1, EIF1AY, FBXL7, GAB3, CX3CL1, LAMC3, MFNG, SYT1, TNFRSF10A, GATA5, LTBP1, ICAM5, ITGA2B, CREB3L1, MAGEA6, ZNF722, CALB2, CGN, ITPR2, UTY, F7,
STON1-GTF2A1L, SMPDL3B, ALDH1L1, MUC3A, COLEC11, DISP2, MYL9, TNNC1, GJA3, KLRG2, ADM2, TMSB4X, DHRS1, HTR1F, ARMCX1, ANKRD1, JCAD, ANKRD2, ZNF90, CLEC2L, RAB37, CLTRN, NLGN4Y, ZNF726, SLC4A11,
RAB39A, LYNX1-SLURP2, PVRIG, ARL10, CYP2F1, PSG1, USP2, L3MBTL1, SLCO2B1, SIX3, TNFRSF10B, SLC52A2, FBXO2, B3GALNT1, MLXIPL, BARX1, SHISA9, SORBS1, ZNF354C, B3GNT7, PLXNC1, PYCARD, ANO1, ZNF595, IGDCC4,
FRMD3, SH3TC2, IGSF11, PPFIBP2

Set: PMC9597514-mmc3.xlsx-DOWN FC 2-Table S2 Differential Expression Analysis Of A549-ORF7b Vs A549 Cells Related To Figure 3 And Figure S2
Study: PMC9597514
